Organism: Homo sapiens
Source: Harmonizome dataset GO Biological Process Annotations 2023
Set type: biological process
Association: gene-biological process associations from curated gene annotations
Measurement: association by literature curation

Genes (13):
PLG, PLAU, FGG, F2, CPB2, GP1BA, FGA, SERPINF2, PLAT, FGB, SERPINB2, KRT1, SERPINE1

Gene list: fibrinolysis
A process that solubilizes fibrin in the bloodstream of a multicellular organism, chiefly by the proteolytic action of plasmin. (Gene Ontology, GO_0042730)
Link: http://amigo.geneontology.org/amigo/term/GO_0042730
